Organism: Mus musculus
Source: miEAA, GO Annotations mature

microRNAs (22):
- mmu-miR-122-5p
- mmu-miR-125a-5p
- mmu-miR-126a-3p
- mmu-miR-133a-3p
- mmu-miR-133b-3p
- mmu-miR-141-3p
- mmu-miR-155-5p
- mmu-miR-17-3p
- mmu-miR-17-5p
- mmu-miR-195a-5p
- mmu-miR-19b-3p
- mmu-miR-1a-3p
- mmu-miR-208a-3p
- mmu-miR-20a-5p
- mmu-miR-27a-3p
- mmu-miR-33-5p
- mmu-miR-34a-5p
- mmu-miR-34b-5p
- mmu-miR-34c-5p
- mmu-miR-487b-3p
- mmu-miR-7a-5p
- mmu-miR-92a-3p

microRNA set: negative regulation of gene expression (GO:0010629)
